Organism: Homo sapiens
Source: miEAA, miRPathDB GO Biological process mature

microRNAs (2):
hsa-miR-199a-5p, hsa-miR-212-3p

microRNA set: phosphatidylcholine metabolic process
